GABPA (GA binding protein transcription factor subunit alpha)
Homo sapiens, ChEA3, GTEx co-expression library

Content: the 300 genes whose expression follows the factor's most closely across GTEx samples

Co-expressed genes (300):
SP3, CGGBP1, WASHC4, ICE2, ZNF148, ZNF644, POLK, LATS1, CWC22, CEP120, PPIL4, STAG2, OTUB1, NRP1, LEPROT, MDFIC, DDA1, RO60, CASP8AP2, PIBF1, ELK3, CHD9, GNG11, KLHL20, TGFBR2,
IL6ST, FBXL3, ATP6V0C, PHF3, BNIP2, FPGT, CREB1, FHIP2A, CCDC50, EBF1, PPIG, LSM14A, TNPO1, PKN2, CSNK1G3, ZNF354C, SMAD5, NR3C1, CTDSPL2, CYBRD1, PBRM1, ZZZ3, DEK, DPY19L4, UTP23,
SENP7, NUP160, SMARCE1, ADGRL4, RBM43, UTRN, ZXDA, NAPA, ZBTB1, SCAF11, EBF3, TAF2, TCF12, PIK3CA, KRCC1, KCTD12, ZNF322, GSK3A, CNTLN, MFAP3, STAG1, TOLLIP, ARHGAP29, ZFX, ATF1,
PRKAA1, ZNF678, PRIMPOL, PTAR1, ATP11C, SMAD4, CDC73, LYSMD3, MYCT1, U2SURP, PRKD3, CDC27, TRMT13, YTHDF3, RBM27, CYYR1, MIER1, EPS8, ZC3H7A, ZNF507, TAF1, UBE2M, ZMYM1, ZNF354B, SLFN11,
FBXL4, SOS1, EPC2, PLSCR4, PRRX1, SCAF8, FAM241A, METTL4, TRPM7, TASOR, RBMS3, GARRE1, NUP54, HCG11, MANEA, DIPK2B, ERCC6L2, ZNF268, SEC11A, ATP6V1F, SNTB2, APBB2, KLHL9, KATNB1, TAF1A,
SMAD2, PHIP, WDFY1, LIPT1, C11orf58, GXYLT1, DCAF17, TMEM267, TENT2, PDCL, ZNF22, TMEM135, DTWD1, COMMD2, RYK, SWAP70, ZNF501, SNX13, ZNF136, NIPBL, TMX3, ZNF347, DNAJC5, KRIT1, MMRN2,
REST, CEP170B, PPFIA3, ZNF234, AFF1, CXCL12, MAP3K7, PHC3, SHPRH, PEAR1, LIFR, PRP4K, HELZ, MYNN, NPHP3, HIPK3, SENP6, ADAMTS5, BCLAF1, CWF19L2, ZNF397, RC3H2, HID1-AS1, SLC24A1, ACOT7,
FBXL15, ZNF225, CFAP97, ATP6V0D1, LRRC58, CAV1, ATP6AP1, GINM1, NOL8, MLF2, VPS26B, PIK3C2A, LRRC8C, SLC30A6, VEGFC, PIN1, CSTPP1, C5orf15, WBP2, ATG12, BTN2A3P, CRK, GORAB, BLOC1S5, BBS10,
MKLN1, FAM131A, PDGFRB, TTC28, ARF5, ABRAXAS1, TMEM35B, EEA1, ZNF718, ZBTB8A, CDK13, POT1, LIMA1, QNG1, NCK1, CEP57L1, SLFN12, POLI, ZNF624, ATRX, ZNF280D, TMX1, ARPC5L, ZNF665, PTPN12,
SAV1, CAV2, TANK, ARID4B, HYCC1, TCF4, IL15, BTBD7, LHFPL6, DNAJC13, CIAO3, RBM7, MTX3, PDS5A, CEP135, ZNF845, PITPNM1, PAK6, CD34, HMGB1, NUDCD1, ING3, CALHM2, NHLRC3, ZNF639,
MAML2, C2CD2L, FCF1, ZNF548, PTPRM, RB1, AIDA, ANO6, ATP13A2, TUBB2A, STAM2, MAN1A1, WDR36, DCTN3, POGLUT3, TSLIG2, RAP1B, EMCN, MISP3, USP8, LTN1, ETS1, CEP44, SNX2, ABCA9,
ATXN7L3, MARCHF7, FAM76B, GOPC, FNDC3B, UVRAG, STK3, TBCEL, RSF1, ZNF146, TRIP11, N4BP2L2, MTDH, LAMC1, PCDH18, SIRT1, MEOX2, ZEB1-AS1, ABCA6, MIB1, LYNX1, CLN5, KDR, TSPAN4, CTSO
